microRNA set: sphingosine metabolic process (GO:0006670)
Species: Homo sapiens
Database: miEAA, GO Annotations indirect mature

microRNAs (150):
hsa-miR-1-3p, hsa-miR-122-3p, hsa-miR-1225-3p, hsa-miR-1233-3p, hsa-miR-124-3p, hsa-miR-1247-3p, hsa-miR-125b-5p, hsa-miR-1270, hsa-miR-1277-5p, hsa-miR-128-3p, hsa-miR-1295b-3p, hsa-miR-1302, hsa-miR-1304-3p, hsa-miR-1307-3p, hsa-miR-138-2-3p, hsa-miR-149-5p, hsa-miR-150-5p, hsa-miR-15a-5p, hsa-miR-15b-5p, hsa-miR-16-5p, hsa-miR-181a-5p, hsa-miR-181b-5p, hsa-miR-181c-5p, hsa-miR-181d-3p, hsa-miR-181d-5p,
hsa-miR-1827, hsa-miR-184, hsa-miR-185-5p, hsa-miR-190a-3p, hsa-miR-1910-3p, hsa-miR-192-5p, hsa-miR-195-5p, hsa-miR-1976, hsa-miR-21-5p, hsa-miR-215-5p, hsa-miR-2276-3p, hsa-miR-2278, hsa-miR-26b-5p, hsa-miR-31-5p, hsa-miR-3120-5p, hsa-miR-3160-3p, hsa-miR-3162-3p, hsa-miR-3163, hsa-miR-3183, hsa-miR-3190-3p, hsa-miR-3199, hsa-miR-32-5p, hsa-miR-329-3p, hsa-miR-335-5p, hsa-miR-340-3p,
hsa-miR-342-3p, hsa-miR-34a-5p, hsa-miR-3612, hsa-miR-362-3p, hsa-miR-365a-5p, hsa-miR-365b-5p, hsa-miR-3662, hsa-miR-374b-3p, hsa-miR-377-3p, hsa-miR-3940-3p, hsa-miR-410-3p, hsa-miR-424-5p, hsa-miR-4262, hsa-miR-4269, hsa-miR-4274, hsa-miR-4279, hsa-miR-4284, hsa-miR-4298, hsa-miR-4306, hsa-miR-4446-5p, hsa-miR-4485-5p, hsa-miR-4487, hsa-miR-4491, hsa-miR-4502, hsa-miR-4511,
hsa-miR-4514, hsa-miR-4519, hsa-miR-451b, hsa-miR-4524a-5p, hsa-miR-4524b-5p, hsa-miR-4531, hsa-miR-455-3p, hsa-miR-4638-5p, hsa-miR-4644, hsa-miR-4657, hsa-miR-4692, hsa-miR-4722-3p, hsa-miR-4722-5p, hsa-miR-4723-3p, hsa-miR-4742-5p, hsa-miR-4755-5p, hsa-miR-4768-5p, hsa-miR-484, hsa-miR-497-5p, hsa-miR-5006-3p, hsa-miR-5011-5p, hsa-miR-506-3p, hsa-miR-5186, hsa-miR-5192, hsa-miR-550b-2-5p,
hsa-miR-558, hsa-miR-562, hsa-miR-5697, hsa-miR-572, hsa-miR-6079, hsa-miR-620, hsa-miR-625-3p, hsa-miR-6499-3p, hsa-miR-650, hsa-miR-6511a-5p, hsa-miR-6516-5p, hsa-miR-659-3p, hsa-miR-671-5p, hsa-miR-6715b-5p, hsa-miR-6727-3p, hsa-miR-6741-3p, hsa-miR-6747-3p, hsa-miR-6769b-3p, hsa-miR-6778-3p, hsa-miR-6789-3p, hsa-miR-6800-3p, hsa-miR-6807-5p, hsa-miR-6808-5p, hsa-miR-6809-3p, hsa-miR-6814-5p,
hsa-miR-6817-3p, hsa-miR-6827-3p, hsa-miR-6828-5p, hsa-miR-6833-3p, hsa-miR-6833-5p, hsa-miR-6838-5p, hsa-miR-6845-3p, hsa-miR-6871-5p, hsa-miR-6873-3p, hsa-miR-6883-3p, hsa-miR-6887-3p, hsa-miR-6890-3p, hsa-miR-6893-5p, hsa-miR-6894-5p, hsa-miR-7-5p, hsa-miR-7110-3p, hsa-miR-8052, hsa-miR-8066, hsa-miR-8485, hsa-miR-9-5p, hsa-miR-92a-3p, hsa-miR-92b-3p, hsa-miR-940, hsa-miR-98-5p, hsa-miR-99a-5p
